Organism: Rattus norvegicus
Source: Gene Ontology annotations
Aspect: biological process
Evidence codes: IDA direct assay; IEA electronic annotation; IMP mutant phenotype; ISO sequence orthology; ISS sequence or structural similarity

Genes annotated directly (4):
- Ift88 (intraflagellar transport 88): acts upstream of or within, ISO
- Rbm20 (RNA binding motif protein 20): involved in, IMP PMID:22466703; IDA PMID:23307558; IEA; ISO
- Emp2 (epithelial membrane protein 2): involved in, ISS; ISO
- Bmpr1a (bone morphogenetic protein receptor type 1A): acts upstream of or within, ISO

Further genes annotated to more specific terms (13):
Mesp1 Folr1 Isl1 Rbpj Wnt5a Bmp4 Ext1 Smarcd3 Lrp2 Wnt11 Foxh1 Mef2c Axin2

GO term: heart formation
The developmental process pertaining to the initial formation of the heart from unspecified parts. This process begins with the specific processes that contribute to the appearance of the heart field and the arrival of cardiac neural crest to the heart region. The process ends when the structural rudiment is recognizable.
Identifier: GO:0060914
Parent terms: is a animal organ formation; part of heart morphogenesis
Child terms with annotated genes: heart field specification (12); cell migration involved in heart formation (2)
